Organism: Homo sapiens
Source: ChEA3 tissue library, osteoblast
Content: genes co-expressed with the factor in samples of this tissue

Co-expressed genes (300):
INTS11, ZFYVE19, INO80E, SLC25A28, PIGQ, TRMT1, SYMPK, STARD3, COASY, AUP1, TRAF7, SHISA5, CIAO3, FO538757.1, HSF1, MED16, MEN1, VPS28, SLC35H1, TRMT2A, E2F4, IL4I1, AAAS, BRAT1, MAEA,
TJAP1, POLRMT, UNK, WASH3P, BORCS8-MEF2B, TAF6L, SCRIB, POLL, SCAMP4, SPOUT1, ADAT3, ARHGEF1, MED25, PRELID1P1, TRABD, MAP3K11, DNAJA3, OGFR, SELENOO, ATG4B, TMEM222, SCAF1, SHKBP1, C11orf68, ZNF598,
TARS2, TELO2, GGA1, MAP2K7, PARP10, U2AF2, PRKD2, LY6E, ANAPC2, APH1A, WDR24, SMG5, HDAC1, DDX23, TMCO6, RHOT2, HLA-C, PPP5C, TAP1, FLOT1, IL22RA1, H1-10, ZNF296, FCMR, CSNK1D,
TBC1D17, GTPBP1, SHFL, PTDSS2, ARAF, PHF1, GIT1, UBALD1, USF2, EPN1, TRIP6, CPNE1, KLF16, IRF9, TRIP10, MTG2, PTOV1, CD82, UCKL1, UNC45A, IRF7, ADCK5, RFX1, RANBP3, FBRSL1,
RNF31, LAP3P2, DNM1, PML, TUT1, TP53I13, NDUFV1, UBE2SP1, CPXM1, CITED4, SF3A2, IRF2BPL, SLC39A1, RHBDF2, GTPBP6, NIBAN2, EHMT2, UQCRFS1P1, SIPA1, ETNK2, TMEM39B, ZNF76, HDHD3, NELFA, FLII,
PMEL, FIZ1, AAMP, SLC39A3, CPTP, RAB11B, MUTYH, CTD-2576F9.1, CSF3, CNOT3, CNP, PIM3, NFKB2, RFNG, CPSF1, CTDNEP1, HLA-B, LMF2, CDC25B, SLC25A39, XRCC3, RTL8A, KATNB1, HGS, EIF4BP7,
ADAM8, MFSD12, ATP6V0C, HLA-A, SKIC2, PARP4P1, ACTR1B, BAX, GPN2, TLE1P1, BTBD10P1, ABHD16B, NELFB, DCAF15, NMT1, GMPR, RANGAP1, CRTC2, RAD23A, MAP4K2, GIPC1, CTU1, MX1, PITPNM1, SIRT6,
UBXN11, CYBC1, NDOR1, FKBP8, LRRC14, RBM42, PARP9, SLC4A11, UBXN6, TRIM21, PCIF1, UBE2L6, TOP3B, PUS1, ZNF414, HSD17B1, TMEM132A, DPP9, DPH7, ZC3H3, SNRNP70, ENTREP3, INO80B, OGFOD2, CIZ1,
MED24, CDK10, TRIM25, DHPS, CSK, TEX264, CYP2S1, DLG4, SLC2A8, TOR4A, ALG3, TRIM14, TPRN, HES7, CMTR1, ZNF444, RP11-599B13.6, RNF220, MOV10, NOB1, CLUH, SLC75A1, GTF2H4, RPAP1, EEF1A1P19,
CAPN15, ACD, TAB1, GATD1, RGL2, NOD2, TMUB1, RCCD1, CNPY3, CANT1, MAP1S, SUGP1, PGS1, ATAD3B, FUZ, GPS1, PNKP, IRAK1, PEX14, PRPF6, SGSM3, HLA-K, MBD3, PLTP, RING1,
OXA1L, TBC1D10B, HERC6, CMPK2, DDX51, DHX58, PICK1, SDHA, OAS3, HACL2, CHST14, POLR3E, GMEB2, PAK4, GNB2, ABTB1, KLHL17, ADPRS, MSMP, STXBP2, CTB-50L17.10, TOR2A, ZNF219, TYK2, HELZ2,
RTP4, ASPSCR1, AP1M1, NIT1, MX2, RCE1, MTA1, FBXL6, ST6GALNAC6, PGAP2, SUPT5H, TNIP2, BATF2, TOP3BP1, DUS3L, TYMP, DENND2A, KAT2A, ZNF628, SSBP4, RP1-241P17.4, CLASRP, TLE5, VPS11, REXO1

Transcription factor: CXXC1 (CXXC finger protein 1)
